Transcription factor: ARX (aristaless related homeobox)
Species: Homo sapiens
Database: ChEA3, ARCHS4 co-expression library
Content: the 300 genes whose expression follows the factor's most closely across public RNA-seq samples

Co-expressed genes (300):
GCG, TM4SF4, TTR, CRYZP2, PCSK2, SCG5, CHGB, DUX4L29, CPE, SCG2, DNAJC18, PAX6, RNF113B, TMEM138, FAP, SCG3, NAA20, BEX1, PEMT, SPHKAP, PFN2, SLC30A8, CYSTM1, ARFGEF3, SOX11,
RIN2, CXXC4, PAK3, ISL1, DLX2, DLX5, TIA1, MLLT11, FOXG1, CSRNP3, GSTA4, NEUROD1, RFX6, FOXA2, SOX4, UCN3, MOB1B, SSR4, CEP126, PTPRN2, CACNB2, NOL4, SCGN, ELL2, CRMP1,
TTC3, FAM110B, TMEM236, CNTN4, MRLN, SLC38A4, KCNMB2, TMEM176B, STMN1, MAGI2, MTMR7, DLX1, ZC2HC1A, ASXL3, QPCT, PLCE1, FZD3, ZNF90P1, GLS, FNBP1L, TUBA1A, CFC1B, MAP2, BEX2, BEX5,
NREP, ST18, RAB3B, SULT1C5P, ZKSCAN1, TUSC3, TMSB15A, AKAIN1, REEP1, NRXN3, KCNA5, RUFY3, TCF4, MAPK10, DPYSL5, MARCHF6, PCDH17, RGS4, TMED4, LMX1A, SP9, LHX6, GC, FXYD6, ELAPOR1,
TMEM14A, SLC7A14, BEX4, ELAVL4, RGS17, DCX, GPR119, WDR1, SOX6, SYT14, DPYSL2, GAD1, AKAP9, RPGRIP1L, NKX2-2, GNG4, ARL3, NBEA, JAKMIP2, ZBTB8B, ICA1L, PTPRN, KLF2P2, DNAJC12, KCNC4,
NOS1, ATAT1, SPC25, RNFT2, XKR4, DLX6, MYEF2, NCAM1, MAP1B, ABI2, TMEM178B, SERTM1, SAMD5, RUNX1T1, SMC3, GRIA3, PNMA2, RAB3C, PGM5P2, SSBP2, POLN, MAGED4B, WNK3, SLC7A2, GPX3,
SLC32A1, SNTG1, TCEAL2, MARCKS, TOX3, CCNB3P1, AMER3, PALS2, CORIN, EGFEM1P, PGAP1, INSM1, SAR1B, GIPR, SEZ6L, HEPACAM2, MSN, SPATA6L, ENPP2, DMRTA2, ADGRG2, RNASEK, FXYD6-FXYD2, EGR1, KCNJ6,
GSX1, SVOP, ZNF724, TLN1, TTC39A, PFN1, PDZRN4, NXPH1, DACH1, CADPS, RIIAD1, KIAA0408, HMGCLL1, POU6F2, SZRD1, LRCH2, MORF4L1, ZFP14, PPP1R9A, ZBTB8A, LRRC49, TUBB2B, PARM1, LRRC59, PHKG1,
POU3F4, GNG2, WSB1, ISY1-RAB43, RPL12, ZNF536, RIMS2, SLC9A4, ARRDC3, DAAM1, CCDC88A, CD200, TAGLN3, FLII, RSPH14, GAD2, SLC16A2, MARK1, FSTL5, IMMP1L, RIMBP2, GCH1, CD99, ERO1B, MYH9,
U2AF2, KIF21A, PNMA8A, F8, ZNF774, AP4S1, SLC16A12, MBOAT4, MAP3K13, WNT4, ST8SIA2, INA, ZNF793, MPPED2, PTPRT, PAM, DZIP3, PPP6R1, CNNM1, TMEM196, GABRB3, BBIP1, TNRC6B, LOXL4, MORN4,
KLHL7, MAGED4, MYO3A, PAFAH1B3, NBDY, SYNGR4, STMN2, EFNB3, HS6ST3, SPCS1, PRLHR, CFAP92, POU3F3, EIF4G1, SCGB2A1, MBD5, MAGED1, FAM229B, RAI2, EPHA5, KCNK16, FGF12, RAB5C, CHRNA5, RGPD5,
BEX3, ZNF91, LCLAT1, EPM2AIP1, TMSB15B, SYT4, ZNF662, APH1A, CRB1, LYRM2, FAM174B, C2CD4A, HNRNPL, MOGS, MTCO2P19, GDAP1, NOVA1, JPT1, GABARAPL2, UBE2QL1, UPF1, TSPYL1, GANAB, FAXC, ANKRD46
